ATP5MF-PTCD1 (Homo sapiens): relations recorded in curated interaction databases

ATP5MF-PTCD1 interacts with AARS2 (BioGRID) [PMID 34079125]; ACAD9 (BioGRID) [PMID 32877691]; AUH (BioGRID) [PMID 32877691]; C1QBP (BioGRID) [PMID 32877691]; CDC42 (BioGRID) [PMID 31871319]; COX8A (BioGRID) [PMID 34079125]; CS (BioGRID) [PMID 32877691, 34079125]; DDX28 (BioGRID) [PMID 32877691]; DHX30 (BioGRID) [PMID 32877691]; DYNC1I2 (BioGRID) [PMID 28718761]; EFTUD2 (BioGRID) [PMID 28515276]; EXD2 (BioGRID) [PMID 32877691]; FASTKD2 (BioGRID) [PMID 32877691]; FASTKD5 (BioGRID) [PMID 32877691]; GATD3 (BioGRID) [PMID 32877691]; GFM1 (BioGRID) [PMID 32877691]; GFM2 (BioGRID) [PMID 32877691]; GLDC (BioGRID) [PMID 34244482]; GRSF1 (BioGRID) [PMID 29395067, 32877691]; HDAC2 (BioGRID) [PMID 30737378]; HINT2 (BioGRID) [PMID 32877691]; LRPPRC (BioGRID) [PMID 32877691]; MAP1LC3B (BioGRID) [PMID 33545068]; MDH2 (BioGRID) [PMID 32877691]; METTL15 (BioGRID) [PMID 32877691].
ATP5MF-PTCD1 interacts with METTL17 (BioGRID) [PMID 32877691]; MOV10 (BioGRID) [PMID 22658674]; MRPL11 (BioGRID) [PMID 32877691]; MRPL58 (BioGRID) [PMID 32877691]; MRPS12 (BioGRID) [PMID 32877691]; MRPS26 (BioGRID) [PMID 32877691]; MRRF (BioGRID) [PMID 32877691]; MTERF3 (BioGRID) [PMID 32877691]; MTIF2 (BioGRID) [PMID 32877691]; MTIF3 (BioGRID) [PMID 32877691]; MTRES1 (BioGRID) [PMID 32877691]; MTRF1 (BioGRID) [PMID 32877691]; MTRF1L (BioGRID) [PMID 32877691]; MTRFR (BioGRID) [PMID 32877691]; NGRN (BioGRID) [PMID 32877691]; NXF1 (BioGRID) [PMID 22658674]; PDHA1 (BioGRID) [PMID 34079125]; PMPCA (BioGRID) [PMID 32877691]; PMPCB (BioGRID) [PMID 32877691]; RAC1 (BioGRID) [PMID 31871319]; RC3H1 (BioGRID) [PMID 30209976]; RCC1L (BioGRID) [PMID 32877691]; RHOA (BioGRID) [PMID 31871319]; RHOF (BioGRID) [PMID 31871319]; RHOG (BioGRID) [PMID 31871319].
ATP5MF-PTCD1 interacts with RHOH (BioGRID) [PMID 31871319]; RNF2 (BioGRID) [PMID 24457600]; RPUSD4 (BioGRID) [PMID 32877691]; SHMT2 (BioGRID) [PMID 22658674]; SSBP1 (BioGRID) [PMID 32877691]; TACO1 (BioGRID) [PMID 32877691]; TBRG4 (BioGRID) [PMID 32877691]; TFAM (BioGRID) [PMID 32877691]; TRAP1 (BioGRID) [PMID 34079125]; TRIM31 (BioGRID) [PMID 34650049]; TRIM67 (BioGRID) [PMID 36215168]; TRUB2 (BioGRID) [PMID 32877691]; TSFM (BioGRID) [PMID 32877691]; TUFM (BioGRID) [PMID 32877691]; ZRANB1 (BioGRID) [PMID 35944360].